Organism: Mus musculus
Source: miEAA, GO Annotations indirect mature

microRNAs (6):
mmu-miR-125a-5p mmu-miR-125b-5p mmu-miR-301b-3p mmu-miR-344-3p mmu-miR-344c-3p mmu-miR-351-5p

microRNA set: 'de novo' actin filament nucleation (GO:0070060)
